Organism: Homo sapiens
Source: Orphanet rare diseases and associated genes

Associated genes (1):
- F8 (coagulation factor VIII): disease-causing germline mutation(s), PMID:20301578

Disease: Moderate hemophilia A
A moderately severe form of hemophilia A characterized by factor VIII deficiency (biological activity between 1 and 5 IU/dL) leading to abnormal bleeding as a result of minor injuries, or following trauma, surgery or tooth extraction. Spontaneous hemorrhages are rare. The condition primarily affects males but may also be observed in female carriers of disease-causing mutations.
Identifier: ORPHA:169805
Parent terms: is a Hemophilia A
